severe combined immunodeficiency due to IKK2 deficiency
Homo sapiens, GenCC gene-disease validity submissions

Identifier: MONDO:0014267

Genes (1):
- IKBKB (inhibitor of nuclear factor kappa B kinase subunit beta): strong (autosomal recessive, Ambry Genetics); definitive (autosomal recessive, ClinGen) PMID:24369075 PMID:24679846; strong (autosomal recessive, Labcorp Genetics (formerly Invitae)) PMID:24369075 PMID:24679846; supportive (autosomal recessive, Orphanet) PMID:24369075; 1 more
